Organism: Homo sapiens
Source: Enrichr library Rummagene signatures
Set type: gene sets mined from supplementary tables of open-access papers
Resource: https://rummagene.com/

Labelled down (79):
- HDAC7 (histone deacetylase 7)
- ASCL1 (achaete-scute family bHLH transcription factor 1)
- BICD1 (BICD cargo adaptor 1)
- CREB5 (cAMP responsive element binding protein 5)
- EGFLAM (EGF like, fibronectin type III and laminin G domains)
- HMGA2 (high mobility group AT-hook 2)
- CADM1 (cell adhesion molecule 1)
- CCDC85A (coiled-coil domain containing 85A)
- TNFRSF19 (TNF receptor superfamily member 19)
- CDH3 (cadherin 3)
- OBSL1 (obscurin like cytoskeletal adaptor 1)
- MEX3A (mex-3 RNA binding family member A)
- USP11 (ubiquitin specific peptidase 11)
- IFNAR2 (interferon alpha and beta receptor subunit 2)
- RAB34 (RAB34, member RAS oncogene family)
- GPC3 (glypican 3)
- BCAT1 (branched chain amino acid transaminase 1)
- ARMCX2 (armadillo repeat containing X-linked 2)
- SATB1 (SATB homeobox 1)
- PEG10 (paternally expressed 10)
- MYL6B (myosin light chain 6B)
- ARMCX1 (armadillo repeat containing X-linked 1)
- RGMA (repulsive guidance molecule BMP co-receptor a)
- NOTCH3 (notch receptor 3)
- MXRA8 (matrix remodeling associated 8)
- SLC39A10 (solute carrier family 39 member 10)
- CBX1 (chromobox 1)
- STMN4 (stathmin 4)
- NAGS (N-acetylglutamate synthase)
- EMP3 (epithelial membrane protein 3 (MAM blood group))
- DPYSL3 (dihydropyrimidinase like 3)
- NCAM1 (neural cell adhesion molecule 1)
- RTL8C (retrotransposon Gag like 8C)
- MARVELD1 (MARVEL domain containing 1)
- ZNF618 (zinc finger protein 618)
- SNRPN (small nuclear ribonucleoprotein polypeptide N)
- ZBTB10 (zinc finger and BTB domain containing 10)
- STMN1 (stathmin 1)
- GJA1 (gap junction protein alpha 1)
- SRPX2 (sushi repeat containing protein X-linked 2)
- AMOTL1 (angiomotin like 1)
- RPL10A (ribosomal protein L10a)
- SHC2 (SHC adaptor protein 2)
- ETV1 (ETS variant transcription factor 1)
- ARHGEF19 (Rho guanine nucleotide exchange factor 19)
- ZC2HC1A (zinc finger C2HC-type containing 1A)
- SERPINH1 (serpin family H member 1)
- ISYNA1 (inositol-3-phosphate synthase 1)
- PIEZO2 (piezo type mechanosensitive ion channel component 2)
- LLGL1 (LLGL scribble cell polarity complex component 1)
- ZNF362 (zinc finger protein 362)
- CXCR4 (C-X-C motif chemokine receptor 4)
- TGFB1I1 (transforming growth factor beta 1 induced transcript 1)
- TUBB6 (tubulin beta 6 class V)
- CERCAM (cerebral endothelial cell adhesion molecule)
- RTL8B (retrotransposon Gag like 8B)
- SOX12 (SRY-box transcription factor 12)
- AIF1L (allograft inflammatory factor 1 like)
- COL6A1 (collagen type VI alpha 1 chain)
- NME4 (NME/NM23 nucleoside diphosphate kinase 4)
- SNURF (SNRPN upstream open reading frame)
- PTK7 (protein tyrosine kinase 7 (inactive))
- MAGED2 (MAGE family member D2)
- FAM89A (family with sequence similarity 89 member A)
- PRCP (prolylcarboxypeptidase)
- BEX3 (brain expressed X-linked 3)
- SCN9A (sodium voltage-gated channel alpha subunit 9)
- TLE2 (TLE family member 2, transcriptional corepressor)
- RTL8A (retrotransposon Gag like 8A)
- WFDC2 (WAP four-disulfide core domain 2)
- MYO1B (myosin IB)
- ANGPT2 (angiopoietin 2)
- FKBP10 (FKBP prolyl isomerase 10)
- NEFL (neurofilament light chain)
- PBX1 (PBX homeobox 1)
- BCL11A (BCL11 transcription factor A)
- SEMA3A (semaphorin 3A)
- NREP (neuronal regeneration related protein)
- CBX2 (chromobox 2)

Set: PMC8595698-41467 2021 26762 MOESM4 ESM.xlsx-Progressively down-EnsemblGene ID
Study: PMC8595698
